Set: Antipyrine
Species: Homo sapiens
Database: Harmonizome dataset DrugBank Drug Targets
Description: A member of the class of pyrazoles that is 1,2-dihydropyrazol-3-one substituted with methyl groups at C-1 and C-5 and with a phenyl group at N-2. (Chemical Entities of Biological Interest Ontology, CHEBI_31225)
Link: http://www.drugbank.ca/drugs/DB01435
Set type: drug
Association: protein-drug associations by manual literature curation
Measurement: association by literature curation

Genes (7):
- SLC22A6 (solute carrier family 22 member 6)
- CYP2B6 (cytochrome P450 family 2 subfamily B member 6)
- PTGS1 (prostaglandin-endoperoxide synthase 1)
- CYP2C18 (cytochrome P450 family 2 subfamily C member 18)
- CYP2E1 (cytochrome P450 family 2 subfamily E member 1)
- CYP2A6 (cytochrome P450 family 2 subfamily A member 6)
- PTGS2 (prostaglandin-endoperoxide synthase 2)
